Gene list: PMC10291055-DataSheet 2.xlsx-DAVID Top 2 Genes up-Annotation Cluster 1 Immune Cell Activation
Species: Homo sapiens
Database: Enrichr library Rummagene signatures
Study: PMC10291055
Set type: gene sets mined from supplementary tables of open-access papers
Resource: https://rummagene.com/

Labelled up (81):
ADGRE1, B2M, C1QA, C1QBP, C1RL, C3, CACTIN, CADM1, CAMP, CD14, CD180, CD1D, CD300A, CD4, CD40, CD46, CD86, CFD, CFP, CSF1R, CX3CR1, CYBB, CYLD, DEFB1, ETS1,
FYN, GBP1, GBP2, GBP3, GPR183, HCK, HLA-DQB1, HLA-DQB2, HLA-DRA, IFIH1, IRF5, IRF7, ITGAM, JAML, LGALS3, MARCHF1, MNDA, MYD88, MYO1G, NCF2, NOD2, NUDCD1, OAS1, OAS2, OPTN,
PJA2, PLD3, PLPP6, PRKCB, PTMS, PTPN22, PYHIN1, RIGI, RIOK3, RNASE6, RNASET2, S100A8, SEC14L1, SEMA4A, SENP7, SERINC3, SERPING1, SLFN11, SLFN13, SLPI, SPON2, STMP1, THEMIS2, TIPE2, TLR1,
TLR4, TRIM25, ULBP1, ULBP2, ULBP3, ZDHHC5
